Organism: Xenopus laevis
Source: Gene Ontology annotations
Aspect: cellular component
Further genes annotated only to more specific terms: 466
Evidence codes: IEA electronic annotation; ISS sequence or structural similarity

Genes annotated directly (5):
- slc30a9.S (solute carrier family 30 (zinc transporter), member 9 S homeolog): located in, ISS; IEA
- rars2.S: located in, ISS; IEA
- slc39a9.L (solute carrier family 39 member 9 L homeolog): located in, ISS
- slc39a9.S (solute carrier family 39 member 9 S homeolog): located in, ISS
- agk.S (acylglycerol kinase S homeolog): located in, ISS

Genes annotated directly: located in, IEA (104):
- abcb8.L (ATP binding cassette subfamily B member 8 L homeolog)
- abcg2.L (ATP binding cassette subfamily G member 2 (Junior blood group) L homeolog)
- abcg2.S (ATP binding cassette subfamily G member 2 (Junior blood group) S homeolog)
- abhd6.L (abhydrolase domain containing 6 L homeolog)
- abhd6.S (abhydrolase domain containing 6 S homeolog)
- acad11.L (acyl-CoA dehydrogenase family member 11 L homeolog)
- acsl6.L (acyl-CoA synthetase long chain family member 6 L homeolog)
- aifm2.S (AIF family member 2 S homeolog)
- apoo.L (apolipoprotein O L homeolog)
- apool.L (apolipoprotein O-like L homeolog)
- atg9a.L (autophagy related 9A L homeolog)
- atg9a.S (autophagy related 9A S homeolog)
- atp5mc2.L
- atp5mc2.S
- atp5mc3.L
- atp5mc3.S
- atp5mg.L
- atp5mk.S
- atpsckmt.S (ATP synthase c subunit lysine N-methyltransferase S homeolog)
- bcl2l1.S (BCL2 like 1 S homeolog)
- becn1.L (beclin 1, autophagy related L homeolog)
- bnip3.L (BCL2/adenovirus E1B 19kDa interacting protein 3 L homeolog)
- bnip3.S (BCL2/adenovirus E1B 19kDa interacting protein 3 S homeolog)
- bnip3l.L (BCL2/adenovirus E1B 19kDa interacting protein 3-like L homeolog)
- canx.L (calnexin L homeolog)
- canx.S (calnexin S homeolog)
- card19.L (caspase recruitment domain family member 19 L homeolog)
- ccdc90b.S (coiled-coil domain containing 90B S homeolog)
- clu.L (clusterin L homeolog)
- coa3.L (cytochrome c oxidase assembly factor 3 L homeolog)
- coq10a.L (coenzyme Q10A L homeolog)
- coq10a.S (coenzyme Q10A S homeolog)
- coq10b.L (coenzyme Q10B L homeolog)
- coq8a.L (coenzyme Q8A L homeolog)
- coq8a.S (coenzyme Q8A S homeolog)
- cox10.L (cytochrome c oxidase assembly factor heme A:farnesyltransferase COX10 L homeolog)
- cox10.S (cytochrome c oxidase assembly factor heme A:farnesyltransferase COX10 S homeolog)
- cox11.L (cytochrome c oxidase copper chaperone COX11 L homeolog)
- cox14.S (cytochrome c oxidase assembly factor COX14 S homeolog)
- cox16.L (cytochrome c oxidase assembly factor COX16 L homeolog)
- dlc1.L (DLC1 Rho GTPase activating protein L homeolog)
- exd2.L (exonuclease 3'-5' domain containing 2 L homeolog)
- exd2.S (exonuclease 3'-5' domain containing 2 S homeolog)
- flvcr2.L (FLVCR choline and putative heme transporter 2 L homeolog)
- gpam.L
- gpam.S
- gpd2.S (glycerol-3-phosphate dehydrogenase 2 S homeolog)
- gper1.L (G protein-coupled estrogen receptor 1 L homeolog)
- gper1.S (G protein-coupled estrogen receptor 1 S homeolog)
- higd1a.L (HIG1 hypoxia inducible domain family member 1A L homeolog)
- higd1a.S (HIG1 hypoxia inducible domain family member 1A S homeolog)
- higd1b.L (HIG1 hypoxia inducible domain family member 1B L homeolog)
- higd2a.L (HIG1 hypoxia inducible domain family member 2A L homeolog)
- higd2a.S (HIG1 hypoxia inducible domain family member 2A S homeolog)
- hk1.L (hexokinase 1 L homeolog)
- hsd3b1.L (hydroxy-delta-5-steroid dehydrogenase, 3 beta- and steroid delta-isomerase 1 L homeolog)
- htra2.S (htra serine peptidase 2 S homeolog)
- mcur1.L
- nat8l.L (N-acetyltransferase 8 like L homeolog)
- nat8l.S (N-acetyltransferase 8 like S homeolog)
- ndufab1.S (NADH:ubiquinone oxidoreductase subunit AB1 S homeolog)
- nrp1.L (neuropilin 1 L homeolog)
- pemt.L (phosphatidylethanolamine N-methyltransferase L homeolog)
- pet100.L (PET100 homolog L homeolog)
- pln.L (phospholamban L homeolog)
- pln.S (phospholamban S homeolog)
- ppox.L (protoporphyrinogen oxidase L homeolog)
- prkca.L (protein kinase C, alpha L homeolog)
- rab11fip5.L (RAB11 family interacting protein 5 (class 1) L homeolog)
- rhbdd1.L (rhomboid domain containing 1 L homeolog)
- rnf144b.L (ring finger 144B L homeolog)
- rnf144b.S (ring finger 144B S homeolog)
- sat2.L (spermidine/spermine N1-acetyltransferase family member 2 L homeolog)
- sfxn1.L (sideroflexin 1 L homeolog)
- sfxn2.S (sideroflexin 2 S homeolog)
- sfxn3.L (sideroflexin 3 L homeolog)
- sfxn4.L (sideroflexin 4 L homeolog)
- sfxn5.L (sideroflexin 5 L homeolog)
- slc25a1.L (solute carrier family 25 member 1 L homeolog)
- slc25a15.2.L (solute carrier family 25 member 15, gene 2 L homeolog)
- slc25a19.L
- slc25a20.L (solute carrier family 25 (carnitine/acylcarnitine translocase), member 20 L homeolog)
- slc25a20.S (solute carrier family 25 (carnitine/acylcarnitine translocase), member 20 S homeolog)
- slc30a9.L (solute carrier family 30 (zinc transporter), member 9 L homeolog)
- slmap.L (sarcolemma associated protein L homeolog)
- slmap.S (sarcolemma associated protein S homeolog)
- stard13.L (StAR related lipid transfer domain containing 13 L homeolog)
- stard13.S (StAR related lipid transfer domain containing 13 S homeolog)
- timm21.L
- timm21.S
- timmdc1.L
- tmem126a.L (transmembrane protein 126A L homeolog)
- tmem135.L (transmembrane protein 135 L homeolog)
- tmx1.L (thioredoxin-related transmembrane protein 1 L homeolog)
- tmx1.S (thioredoxin-related transmembrane protein 1 S homeolog)
- tmx2.S (thioredoxin related transmembrane protein 2 S homeolog)
- tspo.L (translocator protein L homeolog)
- ubiad1.L (UbiA prenyltransferase domain containing 1 L homeolog)
- ubiad1.S (UbiA prenyltransferase domain containing 1 S homeolog)
- uqcrfs1.L (ubiquinol-cytochrome c reductase, Rieske iron-sulfur polypeptide 1 L homeolog)
- yme1l1.L (YME1 like 1 ATPase L homeolog)
- yme1l1.S (YME1 like 1 ATPase S homeolog)
- zdhhc8.L (zinc finger DHHC-type containing 8 L homeolog)
- zdhhc8.S (zinc finger DHHC-type containing 8 S homeolog)

GO term: mitochondrial membrane
Either of the lipid bilayers that surround the mitochondrion and form the mitochondrial envelope.
Identifier: GO:0031966
Parent terms: is a organelle membrane; part of mitochondrial envelope
Child terms with annotated genes: mitochondrial outer membrane (118); mitochondrial inner membrane (372)
